KMT2E
Homo sapiens, miEAA, miRTarBase mature

microRNAs (6):
- hsa-miR-1301-3p
- hsa-miR-181a-5p
- hsa-miR-181b-5p
- hsa-miR-181c-5p
- hsa-miR-181d-5p
- hsa-miR-335-5p
